HIF3A (hypoxia inducible factor 3 subunit alpha)
Homo sapiens, ChEA3 tissue library, retina

Content: genes co-expressed with the factor in samples of this tissue

Co-expressed genes (300):
ACOT11, TPTEP1, ADAMTSL3, ACSS1, PIGP, NADSYN1, KLHL33, GSTM2, GSTO2, TRIM69, RGMA, ARHGAP28, OPHN1, ZNF630, TCTN1, SCIN, KATNAL2, MUC17, MTND5P13, MAB21L3, RP11-1217F2.17, UTS2B, PNPLA4, MTND6P19, INO80C,
CSTPP1, ZNF19, RP11-526A4.1, RP11-455G16.1, NUDT9, ANKRD26P1, MTND5P32, NPB, VCF2, SLFN12L, SSX2, SFTPB, GABRP, AC008565.1, CASP10, TESPA1, CYP46A1, AL138479.3, MOSPD2, AKR1B15, ZSCAN30, KCNE4, HTN1, ATXN3, MUC3A,
HRG, ATP9B, TBC1D8B, PXMP4, LIMS3, GADL1, ETFB, HTN3, OR4A14P, HHLA1, FTO, MYOM3, ANKRD13C-DT, CTD-2311M21.2, TPK1, CYP2C9, FCRL5, TMEM182, OLA1P3, CNR2, C12orf76, ZNF493, PLCXD3, ZNF429, SULT2A1,
C13orf42, ORC4, ZNF571, APOL4, ACSM2A, CLN5, ZKSCAN3, AC069542.1, MTCO1P46, CCDC169, OR2T27, HTRA4, MTND4LP30, HOATZ, FAM47E, GBP4, ZNF542P, ZNF843, TNIP3, BMS1P17, MROH7, FBXO15, ASTN2, C16orf54, CCDC30,
GRAMD4P3, GYG2P1, SLC27A5, SLC2A5, NAALADL2, EFCAB12, RP11-566K19.12, ANKRD20A8P, PTPRC, CEACAM8, TMEM212, DNAH3, SULT1B1, VSIG1, MTCO3P13, PATE4, CYSLTR1, TMEM45A, SCGB3A2, MTND4P35, MAB21L4, FSIP2, SLAMF6, NAV3, CTC-281F24.3,
KLRD1, GLIPR1L2, SLC22A2, AL356289.1, ARHGAP15, ABHD12B, JAML, IQCF3, ZNF383, CD1A, HYKK, PRND, MTND5P35, SPTLC3, MTND5P6, RP11-749H20.3, XAF1, MYLK3, TNFRSF9, FCAR, ADAMTS4, SKINT1L, ZNF773, SMR3A, NECTIN4-AS1,
SPATA31D1, TCF23, ZNF506, SEL1L2, LPA, LILRB4, CYB5R5, MS4A6A, PNLIPRP1, TOGARAM2, RPL3L, AC008072.1, C8orf34, FBXO24, EPB41L4A, NPAP1, ARMC3, MTND5P9, ZDHHC15, RP11-536C10.3, POTEB, CCDC125, REXO1L1P, BLOC1S6, ERICH3,
KCNV1, NFX1, ZNF670-ZNF695, ACADSB, SHC4, ZNF675, HHLA2, WTIP, C4BPB, PPIAL4G, C4orf36, FRK, MS4A18, WHAMMP3, ADGRF1, AC004980.9, SPINK1, PARP15, GNRHR2, TLR10, RP11-72K17.2, MIPOL1, HNRNPA1P54, SLC9A4, ANKRD36BP2,
HNRNPCP9, MS4A14, WHAMMP2, MTCO1P51, IYD, GYPA, ATP1B4, EPPIN, ABCC9, CCDC122, SLC35E3, MTND6P14, CFAP54, KCNMB1, SLC18A1, RP11-504P24.3, VWA3B, GRIN2B, CYP4F11, C5AR1, FGD5P1, RP11-159F24.2, SPATA6L, TDRD12, FAM181B,
EFHC1, ANKRD20A19P, ZNF774, AC130464.1, FGF13, GPA33, MTCO3P7, RP11-307A17.2, MTND2P13, KIF6, PCSK5, TCAF2, SHISA9, RP1-274L7.4, MORC4, LINC00680, PCDHA4, AC079753.4, PRDM7, MOBP, CYP4F8, GYPE, MUC12, HELB, OR56B1,
MTND4P8, SLC38A6, DNAH8, SACK1F, HYAL4, LINC02898, SEC14L6, ABO, OR7E94P, AL023806.1, ALPK1, RP11-153M7.3, RP4-569D19.5, ABCA9, MYORG, WDR93, TRPM8, CFAP92, AQP7, POTEC, FBXL2, VWA7, ANXA13, SPN, MTATP6P9,
SIDT1, MTND1P15, KIR3DX1, MTND2P6, ATP5F1AP10, MAS1, ZC3H11D, CTB-159G17.3, KPNA5, TRPM6, PLA2G7, FOXL2NB, WDPCP, LALBA, OFCC1, ANKLE1, RP5-1063M23.3, MTRFR, TMCO5B, KCNJ15, ALOX12P2, TEX9, MTND5P27, CLN8, PRY
